Girella punctata: curated Gene Ontology annotations
Source: UniProt-GOA
Evidence codes: ISS sequence or structural similarity

cytoskeleton (cellular component, GO:0005856)
- G9FYP2 (Beta-actin): located in, ISS

dense body (cellular component, GO:0097433)
- G9FYP2: located in, ISS

focal adhesion (cellular component, GO:0005925)
- G9FYP2: located in, ISS

plasma membrane (cellular component, GO:0005886)
- G9FYP2: located in, ISS
